red-green color blindness
Homo sapiens, Rat Genome Database disease ontology annotations

Identifier: DOID:13909
Synonyms: CBD; DCB; deutan colorblindness; deutan defect; DEUTERANOMALY; deuteranopia
Parent terms: is a color blindness
Evidence codes: IAGP association of genotype and phenotype

Genes annotated directly (1):
- OPN1MW (opsin 1, medium wave sensitive): IAGP from ClinVar; IAGP from OMIM
